# PMC6205166 F4

Organism: Homo sapiens
Source: Enrichr library PFOCR Pathways 2023
Set type: genes read from a pathway figure of a published paper
Resource: https://pfocr.wikipathways.org/

Genes (10):
CAT, JUN, MAP2K3, MAP2K4, MAP2K6, POR, STAT3, TAB1, TAB2, TAB3

Study: PMC6205166
